absent caveolae
Mus musculus, Mouse Genome Informatics, Mammalian Phenotype annotations of single-gene genotypes

absence of the small pockets, vesicles, caves, or recesses communicating with the outside of a cell and extending inward, indenting the cytoplasm and the cell membrane

Identifier: MP:0004150
Parent terms: is a abnormal plasma membrane morphology

Genes whose perturbation gives this phenotype (3):
- Cav1 (caveolin 1, caveolae protein): Cav1<tm1Mls>/Cav1<tm1Mls> PMID:11457855; Cav1<tm1Mls>/Cav1<tm1Mls> PMID:15222744; Cav1<tm1Kur>/Cav1<tm1Kur> PMID:11498544; 3 more
- Cav3 (caveolin 3): Cav3<tm1Mls>/Cav3<tm1Mls> PMID:12138167
- Cavin1 (caveolae associated 1): Cavin1<tm1Pfp>/Cavin1<tm1Pfp> PMID:18840361; Cavin1<tm1Pfp>/Cavin1<tm1Pfp> PMID:22643325
